glu
Homo sapiens, Harmonizome dataset Phosphosite Textmining Biological Term Annotations

Set type: biological term
Association: protein-biological term associations by occurrence of biological term in abstracts of publications describing phosphosite on protein
Measurement: association by text-mining

Genes (88):
- CAV1 (caveolin 1)
- PRKACA (protein kinase cAMP-activated catalytic subunit alpha)
- DUSP9 (dual specificity phosphatase 9)
- KCNC4 (potassium voltage-gated channel subfamily C member 4)
- PRKN (parkin RBR E3 ubiquitin protein ligase)
- CASQ2 (calsequestrin 2)
- TNFRSF1A (TNF receptor superfamily member 1A)
- PODXL (podocalyxin like)
- CRYAB (crystallin alpha B)
- MAPK14 (mitogen-activated protein kinase 14)
- STATH (statherin)
- NPR1 (natriuretic peptide receptor 1)
- PRKG2 (protein kinase cGMP-dependent 2)
- TP53 (tumor protein p53)
- BCL2 (BCL2 apoptosis regulator)
- LIMK2 (LIM domain kinase 2)
- PINK1 (PTEN induced kinase 1)
- CDKN1B (cyclin dependent kinase inhibitor 1B)
- LIPE (lipase E, hormone sensitive type)
- PRKCA (protein kinase C alpha)
- VTN (vitronectin)
- DMTN (dematin actin binding protein)
- SYK (spleen associated tyrosine kinase)
- PRKCB (protein kinase C beta)
- SLC4A1 (solute carrier family 4 member 1 (Diego blood group))
- CTNNB1 (catenin beta 1)
- EIF2AK2 (eukaryotic translation initiation factor 2 alpha kinase 2)
- CYP17A1 (cytochrome P450 family 17 subfamily A member 1)
- RPS6KB1 (ribosomal protein S6 kinase B1)
- SMAD2 (SMAD family member 2)
- FGFR1 (fibroblast growth factor receptor 1)
- PTPRC (protein tyrosine phosphatase receptor type C)
- MAPK1 (mitogen-activated protein kinase 1)
- PPP1R16B (protein phosphatase 1 regulatory subunit 16B)
- EGLN2 (egl-9 family hypoxia inducible factor 2)
- STIM1 (stromal interaction molecule 1)
- PPP2CA (protein phosphatase 2 catalytic subunit alpha)
- PRKDC (protein kinase, DNA-activated, catalytic subunit)
- MYH10 (myosin heavy chain 10)
- CEBPB (CCAAT enhancer binding protein beta)
- FXYD1 (FXYD domain containing ion transport regulator 1)
- CFL1 (cofilin 1)
- MAP1LC3B (microtubule associated protein 1 light chain 3 beta)
- HSP90AB1 (heat shock protein 90 alpha family class B member 1)
- HTN1 (histatin 1)
- MAFA (MAF bZIP transcription factor A)
- VIPR1 (vasoactive intestinal peptide receptor 1)
- SCN5A (sodium voltage-gated channel alpha subunit 5)
- RAD51 (RAD51 recombinase)
- SET (SET nuclear proto-oncogene)
- MAPT (microtubule associated protein tau)
- RIGI (RNA sensor RIG-I)
- TNNT2 (troponin T2, cardiac type)
- MAPK3 (mitogen-activated protein kinase 3)
- SYN1 (synapsin I)
- YWHAZ (tyrosine 3-monooxygenase/tryptophan 5-monooxygenase activation protein zeta)
- TTK (TTK protein kinase)
- FGA (fibrinogen alpha chain)
- CREB1 (cAMP responsive element binding protein 1)
- MAP4 (microtubule associated protein 4)
- STAT3 (signal transducer and activator of transcription 3)
- ATF1 (activating transcription factor 1)
- PLCB3 (phospholipase C beta 3)
- MAOA (monoamine oxidase A)
- GRIA1 (glutamate ionotropic receptor AMPA type subunit 1)
- LGALS3 (galectin 3)
- DSTN (destrin, actin depolymerizing factor)
- EGFR (epidermal growth factor receptor)
- NR4A1 (nuclear receptor subfamily 4 group A member 1)
- RAP1A (RAP1A, member of RAS oncogene family)
- MYC (MYC proto-oncogene, bHLH transcription factor)
- NDC80 (NDC80 kinetochore complex component)
- FGFR3 (fibroblast growth factor receptor 3)
- DYRK3 (dual specificity tyrosine phosphorylation regulated kinase 3)
- ATP1A1 (ATPase Na+/K+ transporting subunit alpha 1)
- LCK (LCK proto-oncogene, Src family tyrosine kinase)
- CDC37 (cell division cycle 37, HSP90 cochaperone)
- HDAC8 (histone deacetylase 8)
- NPM1 (nucleophosmin 1)
- PLAU (plasminogen activator, urokinase)
- RBBP8 (RB binding protein 8, endonuclease)
- MARK2 (microtubule affinity regulating kinase 2)
- METTL1 (methyltransferase 1, tRNA methylguanosine)
- DNPH1 (2'-deoxynucleoside 5'-phosphate N-hydrolase 1)
- PTK2 (protein tyrosine kinase 2)
- RAF1 (Raf-1 proto-oncogene, serine/threonine kinase)
- PDE10A (phosphodiesterase 10A)
- PIN1 (peptidylprolyl cis/trans isomerase, NIMA-interacting 1)
